Organism: Homo sapiens
Source: Gene Ontology annotations
Aspect: cellular component
Evidence codes: IBA biological aspect of ancestor; IDA direct assay; IEA electronic annotation; ISS sequence or structural similarity

Genes annotated directly (9):
- CTNNB1 (catenin beta 1): part of, IEA
- SORBS1 (sorbin and SH3 domain containing 1): part of, ISS PMID:11001060
- CDH1 (cadherin 1): part of, IDA PMID:24046456; IBA
- SLC6A3 (solute carrier family 6 member 3): part of, IDA PMID:21399631
- FLOT2: part of, IDA PMID:21696602; IDA PMID:24046456; IDA PMID:25204797; IBA; 1 more
- FLOT1: part of, IDA PMID:21399631; IDA PMID:21696602; IDA PMID:24046456; IDA PMID:25204797; 2 more
- CORO1C (coronin 1C): part of, ISS; IEA
- CBL (Cbl proto-oncogene): part of, ISS; IEA
- CTNNA1 (catenin alpha 1): part of, IEA

GO term: flotillin complex
A protein complex that contains flotillin-1 and flotillin-2, and may contain associated proteins. Flotillins associate into membrane microdomains resembling caveolae.
Identifier: GO:0016600
Parent terms: is a plasma membrane protein complex; part of caveola
